microtubule plus-end binding (GO:0051010)
Caenorhabditis elegans, WormEnrichr library GO Molecular Function GeneRIF Predicted zscore

Set type: genes predicted for the term from their co-expression with genes already linked to it

Genes (199):
abt-2, acy-3, aex-3, agef-1, akap-1, apa-2, atgp-1, B0198.3, bam-2, bug-1, C06B8.7, C34F6.10, cbp-1, cdh-1, cdh-3, cfi-1, chd-7, che-3, cla-1, daf-2, daf-8, dapk-1, ddr-2, dep-1, dgk-1,
dig-1, din-1, dip-2, dlk-1, dnbp-1, dys-1, egl-10, egl-19, egl-2, egl-8, epg-5, F07C6.4, F10G8.8, F13D2.1, F25F8.1, F26F12.3, F28C1.3, F32B5.7, F39C12.1, F46F11.1, F54B3.1, F55F10.1, F59E12.6, fln-2, fmi-1,
fmil-1, frm-1, frm-3, gap-1, gbb-1, gbf-1, gck-4, gcy-28, gei-8, golg-4, gon-1, gon-2, hda-4, hecd-1, hgap-2, hif-1, hmr-1, hpo-11, jac-1, jph-1, K05F1.6, K09F5.6, klc-2, klp-4, kpc-1,
larp-1, let-526, let-765, lev-10, lfi-1, lin-14, lin-59, lpd-3, lrk-1, lrp-1, lrp-2, lst-6, madd-2, magi-1, max-1, mca-3, mig-38, mig-39, mlk-1, mnk-1, mpz-1, mrck-1, mrp-1, nca-2, nlr-1,
nrx-1, pac-1, pad-1, par-1, pat-2, pezo-1, phkb-1, pitp-1, plc-1, pld-1, plx-1, plx-2, pqn-80, pqn-87, ptp-1, ptp-3, qui-1, rbc-1, rbc-2, rhgf-3, rig-6, rin-1, rpi-2, rpm-1, sax-7,
scyl-1, sdc-3, sel-2, set-16, shn-1, slo-1, sma-1, sma-9, smg-1, snx-13, spc-1, spv-1, ssl-1, sup-37, syd-1, syd-2, syg-1, T04C9.1, T23F2.2, T24B8.7, T28C6.7, T28D6.4, T28F3.5, tag-278, tank-1,
tax-6, tbc-14, tbc-17, ten-1, tftc-1, tln-1, tom-1, tub-2, twk-2, ubr-4, unc-10, unc-103, unc-104, unc-13, unc-16, unc-2, unc-26, unc-31, unc-33, unc-36, unc-44, unc-53, unc-68, unc-70, unc-73,
unc-79, unc-80, unc-82, unc-83, unc-89, uso-1, vab-1, vab-10, vps-13D, vps-50, W06H8.6, wdfy-3, wdr-62, Y32H12A.8, Y39G10AR.11, Y43F8C.3, Y50D7A.8, Y54G2A.26, Y64G10A.7, Y75B8A.13, zfh-2, zfp-1, ZK287.1, zoo-1
